Organism: Homo sapiens
Source: miEAA, miRPathDB GO Cellular component mature

microRNAs (2):
- hsa-miR-6810-5p
- hsa-miR-2110

microRNA set: L-type voltage-gated calcium channel complex
